microRNA set: CDK2AP2
Species: Homo sapiens
Database: miEAA, NPInter precursor

microRNAs (1):
hsa-mir-320a
